Phenotype: level of transgene expression variant
Species: Caenorhabditis elegans
Database: WormBase phenotype annotations
Description: Any variation in the measured expression of a gene product produced by exogenous DNA that has been introduced into the organism compared to its expression in control animals.
Identifier: WBPhenotype:0000962
Parent terms: is a transgene expression variant; is a gene expression level abnormal
Child terms with annotated genes: transgene expression increased (1252); transgene expression reduced (991)
Further genes annotated only to more specific terms: 1886

Genes whose perturbation gives this phenotype (43):
- apx-1 (Anterior pharynx in excess protein 1;Delta-like protein;EGF-like domain-containing protein): (allele) WBPaper00003363
- atf-6 (Transcription factor atf-6 homolog): (allele) WBPaper00045849
- atfs-1 (Stress activated transcription factor atfs-1): (RNAi) WBPaper00058828
- cdk-1 (Cyclin-dependent kinase 1): (RNAi) WBPaper00041651
- clk-2 (Telomere length regulation protein clk-2): (allele) WBPaper00005597
- cyb-3 (G2/mitotic-specific cyclin-B3): (RNAi) WBPaper00041651
- din-1 (Daf-12-interacting protein 1): (RNAi) WBPaper00035307
- dpy-23 (AP-2 complex subunit mu): (allele) WBPaper00031356
- ets-5 (ETS domain-containing protein;ETS domain-containing transcription factor ets-5): (allele) WBPaper00040214
- gale-1 (UDP-glucose 4-epimerase): (allele) WBPaper00045849
- gck-3 (Germinal center kinase 3): (RNAi) WBPaper00037955
- gob-1 (Trehalose-phosphatase): (RNAi) WBPaper00049830
- hbl-1 (C2H2-type domain-containing protein;Hunchback-like protein): (RNAi) WBPaper00031506
- ire-1 (Serine/threonine-protein kinase;non-specific serine/threonine protein kinase): (RNAi) WBPaper00030877
- isw-1 (Chromatin-remodeling complex ATPase chain isw-1): (RNAi) WBPaper00027681
- let-7 (ncRNA): (allele) WBPaper00034755
- lin-23 (F-box domain-containing protein;F-box/WD repeat-containing protein lin-23): (allele) WBPaper00025079
- lin-41 (Protein lin-41): (RNAi) WBPaper00031506
- lin-42 (PAS domain-containing protein;Period protein homolog lin-42): (RNAi) WBPaper00031506
- lov-1 (Location of vulva defective 1): (allele) WBPaper00004854
- lpd-3 (Bridge-like lipid transfer protein family member 1 C-terminal domain-containing protein): (RNAi) WBPaper00049830
- mec-12 (Detyrosinated tubulin alpha-3 chain): (allele) WBPaper00038206
- mec-7 (Tubulin beta-1 chain): (allele) WBPaper00038206
- mecr-1 (Enoyl-): (RNAi) WBPaper00035484
- nsy-1 (Mitogen-activated protein kinase kinase kinase nsy-1;mitogen-activated protein kinase kinase kinase): (RNAi) WBPaper00031023
- pie-1 (Pharynx and intestine in excess protein 1): (allele) WBPaper00003363
- pmk-1 (Mitogen-activated protein kinase pmk-1): (RNAi) WBPaper00031023
- pop-1 (Protein pop-1): (allele) WBPaper00036019; (RNAi) WBPaper00046295
- pqm-1 (Zinc finger transcription factor pqm-1): (RNAi) WBPaper00049830
- pry-1 (Axin-like protein pry-1): (allele) WBPaper00036467
- ran-4 (putative nuclear transport factor 2): (RNAi) WBPaper00049830
- rpm-1 (E3 ubiquitin-protein ligase rpm-1): (allele) WBPaper00004146
- sbp-1 (Processed sterol regulatory element binding protein sbp-1): (RNAi) WBPaper00036476
- sek-1 (Dual specificity mitogen-activated protein kinase kinase sek-1): (RNAi) WBPaper00031023
- spg-7 (AFG3-like protein spg-7): (RNAi) WBPaper00062467
- sup-26 (RRM domain-containing protein): (allele) WBPaper00037660
- tir-1 (ADP-ribosyl cyclase/cyclic ADP-ribose hydrolase;NAD(+) hydrolase tir-1;Sterile alpha and TIR motif-containing protein 1): (RNAi) WBPaper00031023
- unc-104 (Kinesin-like protein unc-104): (allele) WBPaper00037623
- unc-116 (Kinesin heavy chain): (allele) WBPaper00037623
- vab-3 (Paired box protein 6 homolog): (RNAi) WBPaper00030828
- vps-35 (Vacuolar protein sorting-associated protein 35): (allele) WBPaper00031356
- wnk-1 (Serine/threonine-protein kinase WNK): (RNAi) WBPaper00037955
- xbp-1 (X-box-binding protein 1): (RNAi) WBPaper00025202; (RNAi) WBPaper00030877
